congenital disorder of glycosylation type IIh
Homo sapiens, Rat Genome Database disease ontology annotations

A congenital disorder of glycosylation type II that has material basis in a mutation of the COG8 gene on chromosome 16q22.1.

Identifier: DOID:0070260
Synonyms: carbohydrate deficient glycoprotein syndrome type IIh; CDG2H; CDG IIh; CDGIIH; CDG IIIH; COG8-CDG
Parent terms: is a congenital disorder of glycosylation type II; is a autosomal recessive disease
Evidence codes: EXP inferred from experiment; IAGP association of genotype and phenotype

Genes annotated directly (1):
- COG8 (component of oligomeric golgi complex 8): EXP from CTD; IAGP from ClinVar; IAGP from OMIM; 3 more
